# AP3B1

Organism: Homo sapiens
Source: miEAA, miRTarBase mature

microRNAs (33):
hsa-miR-548ap-3p, hsa-miR-548aa, hsa-miR-1305, hsa-miR-7156-5p, hsa-miR-302d-5p, hsa-miR-548bb-3p, hsa-miR-2052, hsa-miR-548t-3p, hsa-miR-195-3p, hsa-miR-221-3p, hsa-miR-2116-5p, hsa-miR-4522, hsa-miR-214-3p, hsa-miR-19a-5p, hsa-miR-19b-2-5p, hsa-miR-4677-5p, hsa-miR-19b-1-5p, hsa-miR-9-5p, hsa-miR-548d-3p, hsa-miR-16-2-3p, hsa-miR-421, hsa-miR-22-5p, hsa-miR-375-3p, hsa-miR-548ac, hsa-miR-6739-3p,
hsa-miR-627-3p, hsa-miR-3664-5p, hsa-miR-548z, hsa-miR-548h-3p, hsa-miR-4431, hsa-miR-302b-5p, hsa-miR-1-3p, hsa-miR-4273
